oncostatin-M receptor complex
Homo sapiens, miEAA, miRPathDB GO Cellular component mature

microRNAs (4):
hsa-miR-363-3p, hsa-miR-25-3p, hsa-miR-92b-3p, hsa-miR-367-3p
